Organism: Homo sapiens
Source: miEAA, GO Annotations mature

microRNAs (5):
hsa-miR-132-3p hsa-miR-138-5p hsa-miR-212-3p hsa-miR-26a-5p hsa-miR-27b-3p

microRNA set: negative regulation of nitric-oxide synthase activity (GO:0051001)
